GO term: positive regulation of phosphatidylserine exposure on apoptotic cell surface
Species: Macaca mulatta
Database: Gene Ontology annotations
Description: Any process that activates or increases the frequency, rate or extent of phosphatidylserine exposure on apoptotic cell surface.
Identifier: GO:1905782
Synonyms: positive regulation of externalization of phosphatidylserine; up regulation of externalization of phosphatidylserine; up regulation of phosphatidylserine exposure on apoptotic cell surface; up-regulation of externalization of phosphatidylserine; up-regulation of phosphatidylserine exposure on apoptotic cell surface; upregulation of externalization of phosphatidylserine
Parent terms: is a positive regulation of phospholipid translocation; is a regulation of phosphatidylserine exposure on apoptotic cell surface
Regulates: positively regulates phosphatidylserine exposure on apoptotic cell surface
Aspect: biological process
Evidence codes: IEA electronic annotation

Genes annotated directly (1):
- FASLG (Fas ligand): involved in, IEA
